Organism: Caenorhabditis elegans
Source: Alliance of Genome Resources disease annotations
Evidence codes: IEA electronic annotation

Associated genes (78):
- abce-1 (ABC transporter, class E): marker via orthology, IEA based on ABCE1 (Hsa)
- adm-2 (Disintegrin and metalloproteinase domain-containing protein adm-2): marker via orthology, IEA based on ADAM28 (Hsa)
- afd-1 (Afadin;FHA domain-containing protein;PDZ domain-containing protein): marker via orthology, IEA based on AFDN (Hsa)
- amph-1 (Amphiphysin): implicated via orthology, IEA based on BIN1 (Hsa)
- atm-1 (Serine/threonine-protein kinase ATM): marker via orthology, IEA based on ATM (Hsa)
- brc-1: marker via orthology, IEA based on BRCA1 (Hsa)
- C24A3.4 (Alpha-methylacyl-CoA racemase): marker via orthology, IEA based on AMACR (Hsa)
- cah-5 (Putative carbonic anhydrase 5): marker via orthology, IEA based on CA9 (Hsa)
- cav-1 (Caveolin;Caveolin-1): implicated via orthology, IEA based on CAV1 (Hsa)
- cav-2 (Caveolin-2): implicated via orthology, IEA based on CAV1 (Hsa)
- cbp-1 (Protein cbp-1): marker via orthology, IEA based on EP300 (Hsa)
- cdc-25.1 (M-phase inducer phosphatase cdc-25.1): marker via orthology, IEA based on CDC25A (Hsa), CDC25B (Hsa)
- cdc-25.2 (M-phase inducer phosphatase;M-phase inducer phosphatase cdc-25.2): marker via orthology, IEA based on CDC25B (Hsa)
- cdc-25.3 (M-phase inducer phosphatase cdc-25.3): marker via orthology, IEA based on CDC25A (Hsa)
- cdc-25.4 (M-phase inducer phosphatase): marker via orthology, IEA based on CDC25A (Hsa), CDC25B (Hsa)
- cdk-4 (Cyclin-dependent kinase 4 homolog): implicated via orthology, IEA based on CDK4 (Hsa)
- cec-1 (Chromo domain-containing protein cec-1): marker via orthology, IEA based on CBX7 (Hsa)
- ced-3 (Cell death protein 3 subunit p17): marker via orthology, IEA based on CASP3 (Hsa)
- ced-9 (Apoptosis regulator ced-9): marker via orthology, IEA based on BCL2L1 (Hsa)
- cri-2 (Putative metalloproteinase inhibitor tag-225): implicated via orthology, IEA based on TIMP3 (Hsa) | marker via orthology, IEA based on TIMP3 (Hsa)
- cua-1 (P-type Cu(+) transporter): marker via orthology, IEA based on ATP7B (Hsa)
- cyp-44A1 (putative cytochrome P450 CYP44): marker via orthology, IEA based on CYP24A1 (Hsa)
- ddr-2 (Discoidin domain-containing receptor tyrosine kinase B): implicated via orthology, IEA based on DDR1 (Hsa)
- dog-1 (Helicase ATP-binding domain-containing protein): marker via orthology, IEA based on BRIP1 (Hsa)
- dre-1 (F-box domain-containing protein;F-box protein dre-1): implicated via orthology, IEA based on FBXO11 (Hsa)
- enol-1 (Enolase): marker via orthology, IEA based on ENO2 (Hsa)
- exo-3 (DNA-(apurinic or apyrimidinic site) endonuclease;exodeoxyribonuclease III): marker via orthology, IEA based on APEX1 (Hsa)
- F35B3.7 (Leucine-rich repeat-containing protein): marker via orthology, IEA based on LZTS1 (Hsa)
- F59F5.3 (Protein kinase domain-containing protein): marker via orthology, IEA based on PDGFRB (Hsa)
- fbxo-11.2 (UBR-type domain-containing protein): implicated via orthology, IEA based on FBXO11 (Hsa)
- hda-1 (Histone deacetylase 1): marker via orthology, IEA based on HDAC1 (Hsa)
- hda-3 (Histone deacetylase): marker via orthology, IEA based on HDAC1 (Hsa)
- hlh-8 (Twist-related protein): implicated via orthology, IEA based on TWIST1 (Hsa)
- jmjd-3.2 (JmjC domain-containing protein): marker via orthology, IEA based on KDM6B (Hsa)
- let-23 (Receptor tyrosine-protein kinase let-23;receptor protein-tyrosine kinase): marker via orthology, IEA based on EGFR (Hsa) | implicated via orthology, IEA based on EGFR (Hsa)
- let-756 (Protein let-756): marker via orthology, IEA based on FGF2 (Hsa)
- mom-5 (Protein mom-5): marker via orthology, IEA based on FZD1 (Hsa), FZD2 (Hsa)
- mre-11 (Double-strand break repair protein mre-11): marker via orthology, IEA based on MRE11 (Hsa)
- msh-2 (DNA mismatch repair proteins mutS family domain-containing protein): marker via orthology, IEA based on MSH2 (Hsa)
- msh-6 (DNA mismatch repair protein): marker via orthology, IEA based on MSH6 (Hsa)
- ndk-1 (Nucleoside diphosphate kinase): marker via orthology, IEA based on NME1 (Hsa)
- nhr-209 (Nuclear hormone receptor family member nhr-209): implicated via orthology, IEA based on THRB (Hsa)
- par-4 (Serine/threonine-protein kinase par-4): marker via orthology, IEA based on STK11 (Hsa)
- pbs-1 (Proteasome subunit beta): marker via orthology, IEA based on Psmb9 (Rno)
- plc-3 (1-phosphatidylinositol 4,5-bisphosphate phosphodiesterase gamma plc-3): marker via orthology, IEA based on PLCG1 (Hsa)
- plk-1 (Serine/threonine-protein kinase plk-1): marker via orthology, IEA based on PLK1 (Hsa)
- plk-2 (Serine/threonine-protein kinase plk-2): marker via orthology, IEA based on PLK1 (Hsa)
- plk-3 (Serine/threonine-protein kinase plk-3): marker via orthology, IEA based on PLK1 (Hsa)
- pole-1 (DNA polymerase epsilon catalytic subunit): implicated via orthology, IEA based on POL2 (Sce)
- rho-1 (Ras-like GTP-binding protein rhoA): implicated via orthology, IEA based on RHOA (Hsa)
- rnr-2 (Ribonucleoside-diphosphate reductase small chain): marker via orthology, IEA based on RRM2 (Hsa)
- rom-5 (rhomboid protease): marker via orthology, IEA based on PARL (Hsa)
- sem-2 (Transcription factor sem-2): marker via orthology, IEA based on SOX4 (Hsa)
- set-16 (PHD-type domain-containing protein): marker via orthology, IEA based on KMT2D (Hsa)
- skp-1 (mammalian SKIP (Ski interacting protein) homolog): marker via orthology, IEA based on SNW1 (Hsa)
- sma-2 (Dwarfin sma-2;MH2 domain-containing protein): marker via orthology, IEA based on SMAD2 (Hsa)
- srdf-2.1 (3-oxo-5alpha-steroid 4-dehydrogenase (NADP(+))): marker via orthology, IEA based on SRD5A1 (Hsa), SRD5A2 (Hsa)
- srdf-2.2 (3-oxo-5alpha-steroid 4-dehydrogenase (NADP(+))): marker via orthology, IEA based on SRD5A1 (Hsa), SRD5A2 (Hsa)
- sta-1 (Signal transducer and activator of transcription 1): implicated via orthology, IEA based on STAT1 (Hsa)
- thoc-5 (THO complex subunit 5): implicated via orthology, IEA based on THOC5 (Hsa)
- try-1 (Peptidase S1 domain-containing protein): marker via orthology, IEA based on PRSS8 (Hsa)
- tsp-5 (Tetraspanin): marker via orthology, IEA based on CD82 (Hsa)
- tsp-6 (Tetraspanin): marker via orthology, IEA based on CD9 (Hsa)
- tsp-8 (Tetraspanin): marker via orthology, IEA based on CD82 (Hsa)
- utx-1 (JmjC domain-containing protein): marker via orthology, IEA based on KDM6B (Hsa)
- ver-1 (Protein ver-1): marker via orthology, IEA based on KDR (Hsa); IEA based on PDGFRA (Hsa)
- ver-3 (Tyrosine-protein kinase receptor ver-3): marker via orthology, IEA based on KDR (Hsa)
- ver-4 (Tyrosine-protein kinase receptor ver-4): marker via orthology, IEA based on KDR (Hsa)
- wht-1 (ABC transporter ATP-binding protein/permease wht-1): marker via orthology, IEA based on ABCG2 (Hsa)
- wht-2 (ABC transporter domain-containing protein): marker via orthology, IEA based on ABCG2 (Hsa)
- wht-4 (ABC transporter domain-containing protein): marker via orthology, IEA based on ABCG2 (Hsa)
- wht-5 (ABC transporter domain-containing protein): marker via orthology, IEA based on ABCG2 (Hsa)
- wht-6 (ABC transporter domain-containing protein): marker via orthology, IEA based on ABCG2 (Hsa)
- wht-8 (ABC transporter domain-containing protein): marker via orthology, IEA based on ABCG2 (Hsa)
- zfh-2 (Zinc Finger and Homeobox;Zinc finger homeobox protein 4;Zinc finger protein): marker via orthology, IEA based on ZFHX3 (Hsa)
- ZK1251.3 (3-oxo-5alpha-steroid 4-dehydrogenase (NADP(+))): marker via orthology, IEA based on SRD5A1 (Hsa), SRD5A2 (Hsa)
- ZK892.4 (CaiB/baiF CoA-transferase family protein ZK892.4): marker via orthology, IEA based on AMACR (Hsa)
- zmp-5 (Peptidase metallopeptidase domain-containing protein): marker via orthology, IEA based on MMP14 (Hsa)

Further genes annotated to more specific terms (73):
Y46B2A.3, ctl-2, pgp-6, mthf-1, air-2, phb-1, akt-1, rnt-1, cyd-1, hif-1, F11E6.8, F10E7.11, trt-1, pgp-1, pgp-7, pgp-8, F21G4.1, top-2, pgp-5, pgp-4, cye-1, hmp-2, ctl-3, exc-5, nex-3,
ksr-2, ZC443.1, kin-32, pkc-3, pgp-12, mdl-1, mlh-1, rad-50, Y32F6B.1, ubr-5, bir-1, pkc-2, exc-15, dlg-1, daf-18, ctl-1, kin-20, bir-2, F53F1.2, akt-2, mes-2, sek-6, C07D8.6, ZK154.4, rict-1,
ced-2, arx-4, ksr-1, src-1, pcn-1, cki-2, src-2, C56G3.2, mkk-4, pgp-14, lin-12, hmp-1, K03B8.6, C01G5.5, pak-1, dct-1, timp-1, egl-15, pgp-2, pgp-9, pgp-3, cnp-2, zmp-6

Disease: breast carcinoma
A breast cancer that has material basis in abnormally proliferating cells derives from epithelial cells.
Identifier: DOID:3459
Synonyms: breast carcinomas; carcinoma of breast; human mammary carcinoma; human mammary carcinomas; mammary carcinoma
Parent terms: is a breast cancer; is a carcinoma
Child terms with annotated genes: breast lobular carcinoma (5); breast ductal carcinoma (43); breast adenocarcinoma (12); female breast carcinoma (1); sporadic breast cancer (4); breast carcinoma in situ (33)
